Compound: trans-ACPD
Species: Homo sapiens
Database: Probes & Drugs

Targets (4):
- GRM1 (glutamate metabotropic receptor 1): biochemical pActivity 5.49
- GRM2 (glutamate metabotropic receptor 2): biochemical pActivity 6.86
- GRM3 (glutamate metabotropic receptor 3): biochemical pActivity 5.18
- GRM5 (glutamate metabotropic receptor 5): biochemical pActivity 5.49
